# histone H3 deacetylation (GO:0070932)

Organism: Mus musculus
Source: miEAA, GO Annotations indirect mature

microRNAs (22):
mmu-miR-195a-5p, mmu-miR-140-5p, mmu-miR-155-5p, mmu-miR-452-3p, mmu-miR-34a-5p, mmu-miR-1a-3p, mmu-miR-204-5p, mmu-miR-29b-3p, mmu-miR-138-5p, mmu-miR-22-3p, mmu-miR-199a-5p, mmu-miR-217-5p, mmu-miR-340-5p, mmu-miR-9-5p, mmu-miR-10a-5p, mmu-miR-200a-3p, mmu-miR-133a-3p, mmu-miR-29c-3p, mmu-miR-206-3p, mmu-miR-7b-5p, mmu-miR-29a-3p, mmu-miR-146b-5p
